# RNA 3'-end processing (GO:0031123)

Organism: Saccharomyces cerevisiae
Source: YeastEnrichr library GO Biological Process 2018
Set type: genes annotated to a Gene Ontology biological process

Genes (28):
CDC73 CLP1 CSL4 CTK1 CTR9 DIS3 FKH1 HPR1 NAB3 NRD1 PAF1 REF2 REX3 RNA14 RRP40 RRP42 RRP43 RRP46 RTF1 RTT103 SAC3 SEN1 SSU72 SUB2 SUV3
SWD2 THO2 THP1
